Set: Parsonage Turner syndrome
Species: Homo sapiens
Database: Enrichr library Rare Diseases AutoRIF ARCHS4 Predictions
Set type: genes associated with a disease
Resource: https://amp.pharm.mssm.edu/geneshot/

Genes (200):
ABCC1, ABCD1, ACIN1, AGPAT3, AKT1, AKT1S1, ALDH4A1, ANAPC2, ANXA11, AP1B1, AP3D1, APH1A, ARAP1, ARFGAP1, ARHGEF11, ARHGEF2, ATRN, ATXN2L, ATXN7L3, BAG6, BCL3, BLTP2, C1QC, CAPNS1, CAPZB,
CARM1, CCAR2, CD81, CEBPB, CENPB, CERS2, CHMP4B, CHPF2, CIC, CLASRP, CLCN7, CLPTM1, CLUH, CMTR1, CSNK1G2, CTDSP1, CTSZ, DCAF15, DHX38, DNAJC5, DNM2, DOT1L, EHBP1L1, EHD1, EIF4G1,
ELF4, ELL, EML3, EPOP, ERF, FBRS, FCGRT, FLII, FURIN, GAA, GAK, GANAB, GLUD1, GNAI2, GNB1, GNB2, GRAMD1A, GRINA, GRN, HDLBP, HIRA, ICAM1, IGF2R, ILRUN, INF2,
INPPL1, INTS1, ISY1-RAB43, KDM5C, KHNYN, KHSRP, KIAA2013, KLF16, LAMP1, LASP1, LONP1, LRP1, LRP10, LRRC59, MAFG, MAN2B1, MAPKAPK2, MED15, MGAT1, MGAT4B, MINK1, MOGS, MYO9B, NACC1, NAGLU,
NDST1, NECTIN2, NELFB, NFE2L1, NFKB2, NINJ1, NOMO1, NOMO2, NOP9, NUCB1, OGFR, P4HB, PACSIN2, PBX2, PC, PCYT2, PFKFB3, PHRF1, PI4K2A, PICALM, PIEZO1, PLEKHM2, PLXND1, PNPLA6, POR,
PPARD, PPP1R12C, PPP1R9B, PPP6R1, PPP6R2, PRKACA, PRKCSH, PRRC2A, PSAP, PSMD3, PTBP1, PTPN1, PTPN23, PXDC1, RAB35, RAB5C, RAPGEF1, REXO1, RRBP1, RUSF1, RXRA, SART1, SBF1, SBNO2, SCAF1,
SCYL1, SDF4, SEC61A1, SEPTIN9, SIRPA, SKIC2, SLC12A4, SLC38A10, SLC39A7, SLC4A2, SMG5, SNX9, SPSB1, SRC, STK40, STRN4, SUPT6H, SURF4, SZRD1, TAOK2, TBC1D2B, TBC1D9B, TFE3, TGOLN2, TICAM1,
TJP2, TLN1, TMBIM1, TMEM127, TMEM214, TMEM259, TMEM63B, TNIP1, TNS3, TOM1, TPCN1, TPD52L2, TRIM25, TRIP10, U2AF2, UPF1, USF2, USP19, WDR1, WDR81, XAB2, ZC3H7B, ZDHHC5, ZNF865, ZSWIM8
